choline-phosphate cytidylyltransferase activity
Bos taurus, Gene Ontology annotations

Catalysis of the reaction: CTP + choline phosphate = diphosphate + CDP-choline.

Identifier: GO:0004105
Synonyms: CTP:choline-phosphate cytidylyltransferase activity
Parent terms: is a cytidylyltransferase activity
Aspect: molecular function
Evidence codes: IEA electronic annotation

Genes annotated directly (2):
- PCYT1A (phosphate cytidylyltransferase 1A, choline): enables, IEA
- PCYT1B (phosphate cytidylyltransferase 1B, choline): enables, IEA
